microRNA set: histone H3K9 acetyltransferase activity (GO:0043992)
Species: Mus musculus
Database: miEAA, GO Annotations indirect mature

microRNAs (4):
mmu-miR-340-5p, mmu-miR-335-3p, mmu-miR-223-3p, mmu-miR-425-5p
